S-adenosylmethionine catabolic process
Rattus norvegicus, Gene Ontology annotations

The chemical reactions and pathways resulting in the breakdown of S-adenosylmethionine, S-(5'-adenosyl)-L-methionine, an important intermediate in one-carbon metabolism.

Identifier: GO:0050843
Synonyms: S-adenosyl methionine catabolic process; S-adenosyl methionine catabolism; S-adenosylmethionine breakdown; S-adenosylmethionine catabolism; S-adenosylmethionine degradation; SAM catabolic process
Parent terms: is a sulfur compound catabolic process; is a S-adenosylmethionine metabolic process
Aspect: biological process
Evidence codes: IDA direct assay; IMP mutant phenotype

Genes annotated directly (3):
- Gamt (guanidinoacetate N-methyltransferase): involved in, IDA PMID:15533043
- Gnmt (glycine N-methyltransferase): involved in, IMP PMID:18501206
- Pcmt1 (protein-L-isoaspartate (D-aspartate) O-methyltransferase 1): involved in, IDA PMID:8263531
